Organism: Homo sapiens
Source: miEAA, miRTarBase mature

microRNAs (161):
hsa-miR-4482-3p hsa-miR-5006-5p hsa-miR-4768-3p hsa-miR-92a-2-5p hsa-miR-3660 hsa-miR-15a-5p hsa-miR-1237-5p hsa-miR-6731-5p hsa-miR-6756-5p hsa-miR-539-5p hsa-miR-8485 hsa-miR-4644 hsa-miR-6798-5p hsa-miR-615-3p hsa-miR-4436b-3p hsa-miR-6819-5p hsa-miR-1233-5p hsa-miR-4691-3p hsa-miR-6848-5p hsa-miR-182-5p hsa-miR-1207-5p hsa-miR-342-5p hsa-miR-4760-3p hsa-miR-6812-5p hsa-miR-4505
hsa-miR-4763-3p hsa-miR-4300 hsa-miR-451b hsa-miR-195-5p hsa-miR-6768-5p hsa-miR-16-5p hsa-miR-873-5p hsa-miR-4306 hsa-miR-2355-5p hsa-miR-874-3p hsa-miR-3938 hsa-miR-7111-3p hsa-miR-29c-3p hsa-miR-15b-5p hsa-miR-4721 hsa-miR-6828-3p hsa-miR-185-5p hsa-miR-151a-5p hsa-miR-4523 hsa-miR-642a-5p hsa-miR-4716-3p hsa-miR-4740-5p hsa-miR-151b hsa-miR-6778-5p hsa-miR-6877-5p
hsa-miR-3184-5p hsa-miR-6758-5p hsa-miR-6735-5p hsa-miR-6721-5p hsa-miR-6071 hsa-miR-103a-2-5p hsa-miR-4756-5p hsa-miR-4651 hsa-miR-1269b hsa-miR-637 hsa-miR-4498 hsa-miR-4423-3p hsa-miR-4697-5p hsa-miR-129-5p hsa-miR-4755-3p hsa-miR-920 hsa-miR-670-3p hsa-miR-92a-3p hsa-miR-6766-5p hsa-miR-6809-5p hsa-miR-1915-3p hsa-let-7b-5p hsa-miR-6835-3p hsa-miR-6755-5p hsa-miR-6794-5p
hsa-miR-4441 hsa-miR-5787 hsa-miR-4446-3p hsa-miR-6870-5p hsa-miR-328-3p hsa-miR-6785-5p hsa-miR-4632-5p hsa-miR-3976 hsa-miR-5685 hsa-miR-128-1-5p hsa-miR-140-3p hsa-miR-4723-5p hsa-miR-6780a-3p hsa-miR-6760-5p hsa-miR-8085 hsa-miR-26b-5p hsa-miR-585-5p hsa-miR-762 hsa-miR-2276-5p hsa-miR-3924 hsa-miR-3688-3p hsa-miR-4492 hsa-miR-6892-3p hsa-miR-5011-5p hsa-miR-4728-5p
hsa-miR-6883-5p hsa-miR-608 hsa-miR-7111-5p hsa-miR-361-3p hsa-miR-4515 hsa-let-7c-5p hsa-miR-29a-3p hsa-miR-363-5p hsa-miR-1321 hsa-miR-1269a hsa-miR-6747-5p hsa-miR-6745 hsa-miR-6754-5p hsa-miR-3162-5p hsa-miR-7843-5p hsa-miR-664a-3p hsa-miR-29b-3p hsa-miR-6846-5p hsa-miR-6881-3p hsa-miR-4731-5p hsa-miR-7159-3p hsa-miR-3978 hsa-miR-6737-5p hsa-miR-6856-5p hsa-miR-6838-5p
hsa-miR-6165 hsa-miR-6764-5p hsa-miR-138-2-3p hsa-miR-6742-5p hsa-miR-4739 hsa-miR-5591-5p hsa-miR-6090 hsa-miR-5698 hsa-miR-6871-3p hsa-miR-4694-3p hsa-miR-424-5p hsa-miR-5682 hsa-miR-6083 hsa-miR-877-3p hsa-miR-8071 hsa-miR-128-2-5p hsa-miR-1238-3p hsa-miR-497-5p hsa-miR-3617-3p hsa-miR-4641 hsa-miR-6726-5p hsa-miR-4664-5p hsa-miR-6827-5p hsa-miR-5001-5p hsa-miR-6825-5p
hsa-miR-4488 hsa-miR-1288-3p hsa-miR-6879-5p hsa-miR-1298-5p hsa-miR-4270 hsa-miR-484 hsa-miR-2278 hsa-miR-4690-3p hsa-miR-423-5p hsa-miR-149-3p hsa-miR-190a-3p

microRNA set: CBX6
